# prostacyclin

Organism: Homo sapiens
Source: Harmonizome dataset GeneRIF Biological Term Annotations
Set type: biological term
Association: gene-biological term associations from literature-supported statements describing functions of genes
Measurement: association by literature curation

Genes (39):
ACE, ADCY6, ATP5PF, BMPR2, CCL8, CD40LG, CYP2C9, CYSLTR2, EDN1, ESR1, F2, F3, GHSR, HMOX1, ID1, INSR, KCNB1, MAPK1, MAPK3, NOS2, NOX4, PDZK1, PPARA, PPARD, PTGER3,
PTGIR, PTGIS, PTGS1, PTGS2, RAB11A, RAPGEF3, RLN2, SMAD1, SMAD5, STAT1, STAT3, TBXA2R, TNF, VEGFA
